Gene set: ZNF830
Species: Homo sapiens
Database: Harmonizome dataset Pathway Commons Protein-Protein Interactions
Description: zinc finger protein 830.  (NCBI Entrez Gene Database, 91603)
Link: http://www.ncbi.nlm.nih.gov/gene/91603
Set type: interacting protein
Association: protein-protein associations from low-throughput or high-throughput protein-protein interaction data
Measurement: association by data aggregation

Genes (15):
AQR, FRA10AC1, IK, ILF3, PCBP1, PPIL2, PRPF8, RAB4A, SF3B2, SNW1, THOC1, THOC5, UBC, WIPF2, YY1
